intrinsic apoptotic signaling pathway in response to DNA damage by p53 class mediator
Xenopus laevis, Gene Ontology annotations

The series of molecular signals in which an intracellular signal is conveyed to trigger the apoptotic death of a cell. The pathway is induced by the cell cycle regulator phosphoprotein p53, or an equivalent protein, in response to the detection of DNA damage, and ends when the execution phase of apoptosis is triggered.

Identifier: GO:0042771
Parent terms: is a intrinsic apoptotic signaling pathway in response to DNA damage; is a intrinsic apoptotic signaling pathway by p53 class mediator
Aspect: biological process
Evidence codes: ISS sequence or structural similarity

Genes annotated directly (2):
- bag6.L (BAG cochaperone 6 L homeolog): acts upstream of or within, ISS
- bag6.S (BAG cochaperone 6 S homeolog): acts upstream of or within, ISS
